# PMC9246917-NIHMS1797224-supplement-Supplementary Tables.pdf-22-ATF6 ATF6

Organism: Homo sapiens
Source: Enrichr library Rummagene transcription factors
Set type: gene sets mined from supplementary tables of open-access papers
Resource: https://rummagene.com/

Genes (22):
CXXC1, ECD, TAF6L, RLIM, PRDM5, CARM1, RIOX1, MED17, PIAS1, ATF2, NCOA4, SRF, PIAS2, CRTC1, NRG1, CTCFL, KAT7, DDX5, PRMT5, ZNF274, HDAC10, ASH2L

Study: PMC9246917
